# congenital adrenal hyperplasia

Organism: Mus musculus
Source: Alliance of Genome Resources disease annotations
Evidence codes: IEA electronic annotation; TAS traceable author statement

A steroid inherited metabolic disorder that is characterized by adrenal insufficiency and variable degrees of hyper or hypo androgyny manifestations resulting from steroidogenic enzyme deficiency.

Associated genes (20):
- Cyp11a1 (cytochrome P450, family 11, subfamily a, polypeptide 1): implicated via orthology, IEA based on CYP11A1 (Hsa)
- Cyp11b1 (cytochrome P450, family 11, subfamily b, polypeptide 1): implicated via orthology, IEA based on CYP11B1 (Hsa), cyp11c1 (Dre) | implicated, TAS (Cyp11b1<tm1Chjk>) PMID:19029289
- Cyp11b2 (cytochrome P450, family 11, subfamily b, polypeptide 2): implicated via orthology, IEA based on CYP11B1 (Hsa), cyp11c1 (Dre)
- Cyp17a1 (cytochrome P450, family 17, subfamily a, polypeptide 1): implicated via orthology, IEA based on CYP17A1 (Hsa)
- Cyp21a1 (cytochrome P450, family 21, subfamily a, polypeptide 1): implicated via orthology, IEA based on CYP21A2 (Hsa), cyp21a2 (Dre)
- Hsd3b1 (hydroxy-delta-5-steroid dehydrogenase, 3 beta- and steroid delta-isomerase 1): implicated via orthology, IEA based on HSD3B2 (Hsa)
- Hsd3b2 (hydroxy-delta-5-steroid dehydrogenase, 3 beta- and steroid delta-isomerase 2): implicated via orthology, IEA based on HSD3B2 (Hsa)
- Hsd3b3 (hydroxy-delta-5-steroid dehydrogenase, 3 beta- and steroid delta-isomerase 3): implicated via orthology, IEA based on HSD3B2 (Hsa)
- Hsd3b4 (hydroxy-delta-5-steroid dehydrogenase, 3 beta- and steroid delta-isomerase 4): implicated via orthology, IEA based on HSD3B2 (Hsa)
- Hsd3b5 (hydroxy-delta-5-steroid dehydrogenase, 3 beta- and steroid delta-isomerase 5): implicated via orthology, IEA based on HSD3B2 (Hsa)
- Hsd3b6 (hydroxy-delta-5-steroid dehydrogenase, 3 beta- and steroid delta-isomerase 6): implicated via orthology, IEA based on HSD3B2 (Hsa)
- Hsd3b8 (hydroxy-delta-5-steroid dehydrogenase, 3 beta- and steroid delta-isomerase 8): implicated via orthology, IEA based on HSD3B2 (Hsa)
- Hsd3b9 (hydroxy-delta-5-steroid dehydrogenase, 3 beta- and steroid delta-isomerase 9): implicated via orthology, IEA based on HSD3B2 (Hsa)
- Igfals (insulin-like growth factor binding protein, acid labile subunit): marker via orthology, IEA based on IGFALS (Hsa)
- Igfbp3 (insulin-like growth factor binding protein 3): marker via orthology, IEA based on IGFBP3 (Hsa)
- Pole (polymerase (DNA directed), epsilon): implicated via orthology, IEA based on POLE (Hsa)
- Por (cytochrome p450 oxidoreductase): implicated via orthology, IEA based on POR (Hsa)
- Ren1 (renin 1 structural): marker via orthology, IEA based on REN (Hsa)
- Ren2 (renin 2 tandem duplication of Ren1): marker via orthology, IEA based on REN (Hsa)
- Star (steroidogenic acute regulatory protein): implicated, TAS (Star<tm1Klp>) PMID:9888583; TAS (Star<tm1Klp>) PMID:10976923; TAS (Star<tm1Klp>) PMID:9326645 | implicated via orthology, IEA based on STAR (Hsa)

Identifier: DOID:0050811
Synonyms: adrenal hypoplasia congenita; congenital adrenal hyperplasias
Parent terms: is a physical disorder; is a steroid inherited metabolic disorder; is a Adrenogenital Syndrome; is a adrenal gland disease
